embryonic placenta morphogenesis
Mus musculus, Gene Ontology annotations

The process in which the embryonic placenta is generated and organized.

Identifier: GO:0060669
Parent terms: is a embryonic morphogenesis; part of embryonic placenta development
Child terms with annotated genes: labyrinthine layer morphogenesis (28)
Aspect: biological process
Evidence codes: IMP mutant phenotype

Genes annotated directly (7):
- Cdkn1c (cyclin dependent kinase inhibitor 1C): acts upstream of or within, IMP PMID:19276117
- Igf2 (insulin-like growth factor 2): involved in, IMP PMID:28522536
- Vcam1 (vascular cell adhesion molecule 1): acts upstream of or within, IMP PMID:7530222
- Trim28 (tripartite motif-containing 28): acts upstream of or within, IMP PMID:22110054
- Zfp568 (zinc finger protein 568): acts upstream of or within, IMP PMID:21094155 | involved in, IMP PMID:28522536
- Setd2 (SET domain containing 2): acts upstream of or within, IMP PMID:20133625
- Wnt7b (WNT family member 7B): acts upstream of or within, IMP PMID:11543617

Further genes annotated to more specific terms (26):
- Fgfr2 (fibroblast growth factor receptor 2)
- Llgl2 (LLGL2 scribble cell polarity complex component)
- Grhl2 (grainyhead like transcription factor 2)
- Ncoa1 (nuclear receptor coactivator 1)
- Spint2 (serine protease inhibitor, Kunitz type 2)
- Zfp36l1 (zinc finger protein 36, C3H type-like 1)
- Spint1 (serine protease inhibitor, Kunitz type 1)
- Socs3 (suppressor of cytokine signaling 3)
- Esx1 (extraembryonic, spermatogenesis, homeobox 1)
- Gcm1 (glial cells missing homolog 1)
- Il10 (interleukin 10)
- Lef1 (lymphoid enhancer binding factor 1)
- Bmp7 (bone morphogenetic protein 7)
- Erf (Ets2 repressor factor)
- Gjb5 (gap junction protein, beta 5)
- Ccn1 (cellular communication network factor 1)
- St14 (suppression of tumorigenicity 14 (colon carcinoma))
- Tmed2 (transmembrane p24 trafficking protein 2)
- Adm (adrenomedullin)
- Rspo3 (R-spondin 3)
- Bmp5 (bone morphogenetic protein 5)
- Itga4 (integrin alpha 4)
- Ncoa3 (nuclear receptor coactivator 3)
- Dnajb6 (DnaJ heat shock protein family (Hsp40) member B6)
- Fzd5 (frizzled class receptor 5)
- Grb2 (growth factor receptor bound protein 2)
